EBV LMP1 signaling(Homo sapiens)
Homo sapiens, Harmonizome dataset WikiPathways Pathways 2014

Link: http://www.wikipathways.org/instance/WP262_r84487
Set type: pathway

Genes (21):
- CCL20 (C-C motif chemokine ligand 20)
- CCL5 (C-C motif chemokine ligand 5)
- CHUK (component of inhibitor of nuclear factor kappa B kinase complex)
- CXCL8 (C-X-C motif chemokine ligand 8)
- HSP90AA1 (heat shock protein 90 alpha family class A member 1)
- IFNB1 (interferon beta 1)
- IKBKB (inhibitor of nuclear factor kappa B kinase subunit beta)
- IKBKG (inhibitor of nuclear factor kappa B kinase regulatory subunit gamma)
- IRAK1 (interleukin 1 receptor associated kinase 1)
- MAP3K3 (mitogen-activated protein kinase kinase kinase 3)
- MAP3K7 (mitogen-activated protein kinase kinase kinase 7)
- MAPK1 (mitogen-activated protein kinase 1)
- MAPK8 (mitogen-activated protein kinase 8)
- NFKB1 (nuclear factor kappa B subunit 1)
- NFKB2 (nuclear factor kappa B subunit 2)
- PDLIM7 (PDZ and LIM domain 7)
- RELA (RELA proto-oncogene, NF-kB subunit)
- TNF (tumor necrosis factor)
- TRADD (TNFRSF1A associated via death domain)
- TRAF1 (TNF receptor associated factor 1)
- TRAF6 (TNF receptor associated factor 6)
